abnormality of the anterior pituitary
Homo sapiens, Harmonizome dataset HPO Gene-Disease Associations

Link: http://compbio.charite.de/hpoweb/showterm?id=HP:0011747
Set type: phenotype
Association: gene-phenotype associations by mapping disease genes to disease phenotypes
Measurement: association by data aggregation

Genes (112):
- AAAS (aladin WD repeat nucleoporin)
- AGPAT2 (1-acylglycerol-3-phosphate O-acyltransferase 2)
- AIP (AHR interacting HSP90 co-chaperone)
- ALMS1 (ALMS1 centrosome and basal body associated protein)
- ANK1 (ankyrin 1)
- ANOS1 (anosmin 1)
- AR (androgen receptor)
- ARNT2 (aryl hydrocarbon receptor nuclear translocator 2)
- B3GLCT (beta 3-glucosyltransferase)
- BMP4 (bone morphogenetic protein 4)
- BSCL2 (BSCL2 lipid droplet biogenesis associated, seipin)
- BTK (Bruton tyrosine kinase)
- CAV1 (caveolin 1)
- CDKN1B (cyclin dependent kinase inhibitor 1B)
- CDKN1C (cyclin dependent kinase inhibitor 1C)
- CEP57 (centrosomal protein 57)
- CHD7 (chromodomain helicase DNA binding protein 7)
- CNBP (CCHC-type zinc finger nucleic acid binding protein)
- CRH (corticotropin releasing hormone)
- CYP11A1 (cytochrome P450 family 11 subfamily A member 1)
- DCAF17 (DDB1 and CUL4 associated factor 17)
- DUSP6 (dual specificity phosphatase 6)
- EDA (ectodysplasin A)
- EDA2R (ectodysplasin A2 receptor)
- FEZF1 (FEZ family zinc finger 1)
- FGF17 (fibroblast growth factor 17)
- FGF8 (fibroblast growth factor 8)
- FGFR1 (fibroblast growth factor receptor 1)
- FLRT3 (fibronectin leucine rich transmembrane protein 3)
- FMR1 (fragile X messenger ribonucleoprotein 1)
- FOS (Fos proto-oncogene, AP-1 transcription factor subunit)
- FOXL2 (forkhead box L2)
- FSHR (follicle stimulating hormone receptor)
- GH1 (growth hormone 1)
- GHRHR (growth hormone releasing hormone receptor)
- GLI2 (GLI family zinc finger 2)
- GLI3 (GLI family zinc finger 3)
- GMPPA (GDP-mannose pyrophosphorylase A)
- GNAS (GNAS complex locus)
- H19 (H19 imprinted maternally expressed transcript)
- HBB (hemoglobin subunit beta)
- HESX1 (HESX homeobox 1)
- HFM1 (helicase for meiosis 1)
- HPGD (15-hydroxyprostaglandin dehydrogenase)
- HS6ST1 (heparan sulfate 6-O-sulfotransferase 1)
- HSD17B4 (hydroxysteroid 17-beta dehydrogenase 4)
- IL17RD (interleukin 17 receptor D)
- INSR (insulin receptor)
- KISS1R (KISS1 receptor)
- LEPR (leptin receptor)
- LHCGR (luteinizing hormone/choriogonadotropin receptor)
- LHX3 (LIM homeobox 3)
- LHX4 (LIM homeobox 4)
- MEN1 (menin 1)
- MT-ATP8 (mitochondrially encoded ATP synthase 8)
- MT-CO1 (mitochondrially encoded cytochrome c oxidase I)
- MT-CO2 (mitochondrially encoded cytochrome c oxidase II)
- MT-CO3 (mitochondrially encoded cytochrome c oxidase III)
- MT-ND1 (mitochondrially encoded NADH dehydrogenase 1)
- MT-ND4 (mitochondrially encoded NADH dehydrogenase 4)
- MT-ND5 (mitochondrially encoded NADH dehydrogenase 5)
- MT-ND6 (mitochondrially encoded NADH dehydrogenase 6)
- MT-TF (mitochondrially encoded tRNA phenylalanine)
- MT-TH (mitochondrially encoded tRNA histidine)
- MT-TL1 (mitochondrially encoded tRNA leucine 1 (UUA/G))
- MT-TQ (mitochondrially encoded tRNA glutamine)
- MT-TS1 (mitochondrially encoded tRNA serine 1 (UCN))
- MT-TS2 (mitochondrially encoded tRNA serine 2 (AGU/C))
- MT-TW (mitochondrially encoded tRNA tryptophan)
- NDN (necdin, MAGE family member)
- NKX2-1 (NK2 homeobox 1)
- NSMF (NMDA receptor synaptonuclear signaling and neuronal migration factor)
- OTX2 (orthodenticle homeobox 2)
- PAX8 (paired box 8)
- PITX2 (paired like homeodomain 2)
- POMC (proopiomelanocortin)
- POU1F1 (POU class 1 homeobox 1)
- PRKAR1A (protein kinase cAMP-dependent type I regulatory subunit alpha)
- PRKCA (protein kinase C alpha)
- PROK2 (prokineticin 2)
- PROKR2 (prokineticin receptor 2)
- PROP1 (PROP paired-like homeobox 1)
- PTCH1 (patched 1)
- RRM2B (ribonucleotide reductase regulatory TP53 inducible subunit M2B)
- SECISBP2 (SECIS binding protein 2)
- SEMA3A (semaphorin 3A)
- SEMA3E (semaphorin 3E)
- SHH (sonic hedgehog signaling molecule)
- SIX3 (SIX homeobox 3)
- SIX6 (SIX homeobox 6)
- SLC16A2 (solute carrier family 16 member 2)
- SLC29A3 (solute carrier family 29 member 3)
- SLCO2A1 (solute carrier organic anion transporter family member 2A1)
- SMARCAL1 (SNF2 related chromatin remodeling annealing helicase 1)
- SNRPN (small nuclear ribonucleoprotein polypeptide N)
- SOX10 (SRY-box transcription factor 10)
- SOX2 (SRY-box transcription factor 2)
- SOX3 (SRY-box transcription factor 3)
- SPRY4 (sprouty RTK signaling antagonist 4)
- SSTR5 (somatostatin receptor 5)
- STAG3 (STAG3 cohesin complex component)
- STAT5B (signal transducer and activator of transcription 5B)
- TACR3 (tachykinin receptor 3)
- TBX19 (T-box transcription factor 19)
- TBX3 (T-box transcription factor 3)
- THRB (thyroid hormone receptor beta)
- TMCO1 (transmembrane and coiled-coil domains 1)
- TP63 (tumor protein p63)
- TSHR (thyroid stimulating hormone receptor)
- VPS13B (vacuolar protein sorting 13 homolog B)
- WASHC5 (WASH complex subunit 5)
- WDR11 (WD repeat domain 11)
